HP_COR_TRIATRIATUM
Homo sapiens, MSigDB 2026.2.Hs, Human Phenotype Ontology

Cor triatriatum. The presence of an additional membrane in the left or right cardiac atrium which results in the subdivision of the affected atrium (and thus in total three atria, whence the name). [HPO_CONTRIBUTOR:DDD_dbrown, https://orcid.org/0000-0002-0736-9199]

Exact source: HP:0010774

Members (5):
G6PC3, HYAL2, IFT56, MYRF, TBX5
